# retinoate biosynthesis II

Organism: Homo sapiens
Source: HumanCyc, ConsensusPathDB

Genes (5):
RBP2, RBP4, RBP1, XDH, RBP5
